Organism: Homo sapiens
Source: Enrichr library COVID-19 Related Gene Sets 2021
Set type: gene sets from coronavirus studies: infection signatures, host interactors and screen hits
Resource: https://maayanlab.cloud/covid19/

Genes (469):
PIGR CLCA2 SLC40A1 EPSTI1 SLC17A5 RABGAP1 LOX EXD2 CALN1 IL17RC ZNF426 FADS2 GPR161 PLCE1 THTPA GNG12 DYSF SEC24D IDE DNER TNFRSF11A CADPS2 MTMR4 CCKAR SLFN13
MAP2K6 XAF1 WNT5A IFIT1 CMPK2 KRT17 TRAIP SLC41A2 EXOC2 GEMIN4 ACER2 TRIM25 GPR180 PARP10 CUL1 ZMAT3 ALDH1A2 TYRO3 XPR1 SPPL2A IL22RA1 TRIM6 LMBR1 GSTA5 GJB1
SPRY2 TEX29 ADAM9 CLEC16A SERPING1 AGR2 MX1 MAP4 RBP1 GREM1 GSR CA5B MUC2 UPK1B FAM107A ABO BMPR1A FAM171A1 GINS1 TRIM5 HSH2D ADAMTS15 LRRC59 NRP1 GCLC
TRIM35 TOP3B CYP2J2 PADI3 ITLN1 OR1K1 SFTPA1 PARP15 TAS1R1 UNC93B1 ZNF564 RPS15A TBCCD1 RIPK1 ZNF28 BMAL2 ATL3 MAGT1 IFI44 HERC5 SLC33A1 ADAR OASL SLC47A1 PLD1
SAMD4A ZNF354C FRRS1 DIS3L RGL1 F2RL1 VSIG10L STOM ACVR1 KDM3A IPO11 SUSD2 FAM177B COPG1 LYPD6B SERPINB6 TMTC1 TXNRD1 OGDH TMEM45A CHDH ZNF699 SLC2A6 PML SLC10A7
SLC35G1 MED17 ANKRD45 NPNT GABRP ATRN GFPT1 SCGB1A1 ST6GALNAC3 MCCC2 STAT1 NHEJ1 FUT2 TMEM184B ZDHHC9 HIRA HSPA13 KRT7 RDH11 TGM2 SLC16A1 SLC5A7 C2 STC1 CYP2U1
OAS2 FBXO38 SCIN ATP8B1 HCN1 ZSCAN20 PTPRG OAS3 APOBEC3A KNTC1 PCDH20 REC8 CLCA1 SLC25A15 RHOV COL20A1 BUB1 STT3B CP COCH WDR72 TLR3 SEC23IP FZD9 FGFBP1
CDH17 KRT24 IFI16 TMEM117 ZC3HAV1 ZNF541 PPFIBP2 ABCC3 CAB39 IFI44L KRT4 IFIT2 OLFM1 PLA2G3 RHOU ECT2 GYG2 GLE1 USP28 KRT14 GPRC5A ZNF586 IFIH1 DPYD MLPH
OPHN1 NCKIPSD SEC31A SLC44A1 ZNF619 ELMO2 ZNF100 INTS7 ALPL TMEM62 EIF2AK2 SYT14 ARMCX1 WDPCP CYFIP1 TRIM14 BMPR2 CAPN13 SERPINA3 BLOC1S3 SLC4A11 NR2E1 TANGO6 EPAS1 LAMA3
VCPIP1 OSGIN1 COPB1 STAT2 SLIT3 HIPK3 TINAGL1 CAPN2 SLC52A1 SLC46A2 RHBDL3 TMT1A BPIFB1 PRR18 CDK17 ENTREP2 UBQLN2 SPDEF HERC6 MUC1 CD300E MBTPS2 TNS4 HELZ2 KRT6B
PCDHGB4 MCU CTPS1 POLH ADRA2A MFSD2A USP38 USP18 DNAJC1 SLC6A14 NPC1 APOL2 LIPG KCTD3 NCOA4 CLEC1B ATP13A1 FKBP9 FREM1 TM4SF1 CREB3L1 GPC4 CCL8 ACO1 NCEH1
ANXA8 TDRD7 HES4 VSIG4 STARD4 NUP205 TMEM255A PLA2G4C NAP1L2 APBA2 EVC2 EPN3 CYP2B6 NT5C2 CHRNA3 SLCO1A2 ERV3-1 EPDR1 UHRF1 PARP9 KRT6C PHLPP2 ANO1 AZGP1 ACSS3
CDC20 SAMHD1 SLCO2A1 TSKU SLC25A25 ERGIC1 SLC6A15 CDK5RAP1 SLFN5 SLC16A12 PRSS8 PTGES VPS54 FOXRED2 RADIL CCNF CCDC87 GGCX EMC1 CEACAM5 NOS2 SGPL1 UPK3B TBC1D16 ZNF417
ZBTB26 ISG15 UGT8 KRT16 OR52B6 SFN BTBD9 SLC15A4 TXNDC5 EVC MTPAP FBXW8 C2CD5 SNTB1 ZKSCAN7 SFXN2 PLA2G4A FAR2 ZNF846 CEACAM6 IRF7 DDX60 CTSG LPCAT3 SCNN1G
IFI6 FANCC ME1 EMID1 OAS1 PLEKHM3 SPOCD1 PAPSS2 ATP2C1 PI4K2B SEC61A1 CNP THSD4 LRP12 BPIFB2 OR52H1 PREP LRRN4 GANC VANGL2 TSPAN8 TTI1 TRIM22 C1S IFNA14
CDC42EP1 CITED2 PCMTD2 TMEM231 FPR3 PRICKLE1 GAN ASS1 IP6K3 SIPA1L1 TNFRSF19 FREM2 SERTM1 SCD CHIT1 MPEG1 GNS GAL SLC6A4 TLR1 GPD1L PDP2 GABBR2 ANKRD36 NUP160
MX2 POFUT3 SRXN1 FANCI MID1 SLC38A5 RBBP9 TEK PLA1A CLEC12B CSE1L GJB2 PPIL2 AVIL KLHL13 IFIT5 ACSS2 SACK1D PNPT1 SLC39A8 MUC12 DLG1 RIGI ABHD6 UEVLD
ANKFY1 SND1 DHX58 KDR HEATR5A CHST4 ACSL3 SLC25A23 ALDH18A1 SAPCD2 SERHL2 GFRA3 SEMA3A ZNF227 KRT5 FMO3 LRP11 POLR1B IFIT3 SS18 SEC24B TDRD9 TTC39A TOR1B SLC25A51
RCBTB1 SNX27 RSAD2 PIGO MUC5B SLC11A2 SLC19A1 PAQR8 KRT6A GP2 SIGLEC14 ATP10B IL20RA FZD5 TMEM47 AQP5 C3 ULBP2 TMEM135

Gene set: Top 500 up genes for SARS-CoV-2 infection in Rhesus macaques at Group 3 dose in Bronchoalveolar Lavage at 2 DPI from GSE156701
Study: GSE156701
